Transcription factor: SCML4 (Scm polycomb group protein like 4)
Species: Homo sapiens
Database: ChEA3 tissue library, ovary
Content: genes co-expressed with the factor in samples of this tissue

Co-expressed genes (300):
PLD4, TRAV8-3, GFI1B, P2RY10, SLC7A15P, SEPTIN14P19, OR14J1, DRC11L, HNRNPA3P11, OR6V1, FAM133DP, RP11-760D2.13, FTH1P22, ZAP70, TMEM207, OR4E2, AC004987.9, XPO6P1, OR5B3, OR4A19P, MED15P6, CLDN18, OSTCP8, CTD-2014N11.2, MTCO2P11,
TRAV1-1, RP11-64C12.3, OR7E159P, AC156455.2, EFCAB14P1, ABCC13, RP11-91J3.1, CD300LD, MKNK2P1, RP11-629B11.4, SPATA31D2P, ZSWIM5P1, RP11-688H10.1, ZPBP2, ANKK1, ANKDD1B, OR7E89P, TMEM196, RP11-395A23.1, OR4A41P, GCSHP2, RP11-665E10.5, VN1R76P, WDFY4, CEACAMP9,
RP11-365D9.1, KRT18P51, CD33, ZNF177, CTD-2158P22.1, KLHL10, RP11-30P21.2, BTBD10P1, SKP1P3, ZFRP1, RP11-1082I11.2, CD28, MTND5P35, RP11-864G5.1, USP26, DDX43P1, CTD-2381F24.1, PBX2P1, MTND1P28, CDC27P1, DPRXP3, SLC9A8, SYNPR, SRPK2P1, UBE2V1P6,
PLA2G4C, FABP2, LINC00266-2P, DLGAP3, RP11-382B18.3, KRT19P2, MFSD1P1, OR7E116P, NLRC3, SPANXN1, ITGA8, RLIMP1, GAPDHP71, PIGUP1, GTF2IRD2P1, GRIA3, DNAJC8P1, RP11-18M17.1, PMS2P4, ZNF831, RP11-428G5.7, ATP6V0A4, EBF2, CSMD2, SCLY,
TMC2, WFDC11, MYT1, KRT8P31, AC105342.1, RP11-23F23.3, YBX1P1, RP11-503N18.5, IL17RE, RPS6P20, TRIM73, CH17-60O17.4, RPL7AP26, CTD-2583A14.10, AC009963.5, ARHGAP40, MPEG1, BCL11B, AC010287.1, BCAS2P2, MTND5P6, AC010886.2, GTF2IP12, TRIM60P18, OR10J8P,
DPH3P1, IRF8, RP11-369K16.1, TMX2-CTNND1, EFCAB3, OR7E4P, RP3-499B10.3, RPL23AP25, SH2D3C, CLEC3A, TNFRSF13C, H2AZP4, FCMR, RPL36AP43, KCNN2, GIMAP2, ZNF75BP, CCDC88B, STK31, RP11-87C12.2, CYP17A1, OPALIN, SNX20, TRBC2, AC090602.2,
C12orf42, MEF2C, DMRTC1B, RP11-3K24.1, TRBC1, SHANK1, RIPPLY3, AE000660.4, CCL19, GUCA1C, ABCB5, RP4-593M8.1, AKAP4, CYP3A43, TRAV8-4, POLE, SMAP2, MYO1G, TRBV29-1, MRPL53P1, PGLYRP4, LILRB1, ST3GAL2, VAV1, ETFBKMT,
HMCN2, BCL6, CLEC17A, RP11-686G8.1, ANKRD44, CASTOR3P, PRSS42P, ADGRG5, LINC02898, LCP2, CLEC1A, TMA16P2, VPS54, DMRTC1, RPL10AP1, GIMAP1, C3orf86P, CCR6, MTND2P5, CFAP91, PIK3R6, CACNA1H, GOLGA6L17P, TNFRSF4, PTPRCAP,
AKNA, EIF3EP2, TEKT3, ADGRE2, KCNK4, PPEF1, MEGF10, SPACA7, BAK1P2, ARHGAP30, ZC3H12D, SCP2D1, DPT, GIMAP3P, FAR1P1, ITGAL, ZNF586, CCL21, OR1J2, SEPTIN7P9, NLRP1, OR2G3, IL21R, ABHD18, CD79B,
CREB5, PIK3AP1, RTEL1P1, SELPLG, ZNF280A, CTD-2085J24.5, ANP32AP1, SLC7A13, ASCL3, CD4, STAT5A, XYLT1, CORO1A, OR2A13P, DOCK2, GML, PLA2G2D, GP1BA, GVINP1, AP000347.2, PRAMEF14, CHIAP2, TRMT9B, NSRP1, IKZF1,
RP1-102E24.6, TNRC6B, KRT37, TRGC2, PNLIP, PRKG1, PTK2B, RPL7L1P11, TIGIT, RP11-146E13.5, SLC22A20P, IFFO1, RP11-820K3.3, APLNR, VDAC1P8, NAP1L6P, INPP5D, ARRDC5, ZNF233, TMC8, RP4-801G22.3, APOBEC3G, ARL11, ZNF713, ZNF90P1,
ETNPPL, RP11-231P20.2, FAM3A, MYF5, MROH1, CD3D, MMP9, FTH1P2, KDM5D, TUBBP1, CARD11, ACAP1, KCNJ10, CD163L1, KCNA2, IL9R, IGHG2, RP11-701P16.3, RND1, JPH4, DEPDC5, PHACTR3, OR2B6, IPO7P1, IGHA1
